Organism: Homo sapiens
Source: Harmonizome dataset HMDB Metabolites of Enzymes
Set type: metabolite
Association: protein-metabolite associations by manual literature curation
Measurement: association by literature curation

Genes (26):
APOC2, CEL, CES1, DGAT1, DGAT2, GPAT3, LIPC, LIPE, LIPF, LIPG, LPL, MGLL, MOGAT1, MOGAT2, MOGAT3, MTTP, P4HB, PLB1, PLIN4, PNLIP, PNLIPRP1, PNLIPRP2, PNLIPRP3, PNPLA2, PNPLA3,
PNPLA4

Gene set: TG(18:2(9Z,12Z)/18:1(9Z)/20:5(5Z,8Z,11Z,14Z,17Z))[iso6]
Link: http://www.hmdb.ca/metabolites/HMDB10483
